hereditary neuropathy with liability to pressure palsies
Homo sapiens, Alliance of Genome Resources disease annotations

A neuropathy characterized by autosomal dominant inheritance of peroneal muscle weakness, peripheral neuropathy, hyporeflexia, tomacula, segmental demyelination/remyelination, decreased motor nerve conduction that has material basis in deletion or point mutation of the PMP22 gene on chromosome 17p12.

Identifier: DOID:0060843
Synonyms: compression neuropathy; current pressure-sensitive neuropathy; familial pressure sensitive neuropathy; familial recurrent polyneuropathy; hereditary liability to pressure palsies; hereditary neuropathy with liability to pressure palsy
Parent terms: is a autosomal dominant disease; is a arthrogryposis multiplex congenita; is a motor peripheral neuropathy
Evidence codes: IAGP association of genotype and phenotype; IEA electronic annotation

Associated genes (1):
- PMP22 (peripheral myelin protein 22): implicated via orthology, IEA based on Pmp22 (Mmu) | implicated, IAGP
